congenital anomalies of kidney and urinary tract 1
Homo sapiens, GenCC gene-disease validity submissions

Identifier: MONDO:0012561

Genes (1):
- DSTYK (dual serine/threonine and tyrosine protein kinase): limited (autosomal recessive, Ambry Genetics); limited (autosomal dominant, Labcorp Genetics (formerly Invitae)) PMID:23862974 PMID:25400726; definitive (autosomal dominant, G2P) PMID:23862974; moderate (autosomal dominant, PanelApp Australia) PMID:23862974 PMID:28618409
